Gene set: compartment
Species: Drosophila melanogaster
Database: FlyEnrichr library Anatomy GeneRIF Predicted zscore
Set type: genes predicted for the term from their co-expression with genes already linked to it

Genes (20):
- mirr (mirror)
- salm (spalt major)
- zip (zipper)
- crb (crumbs)
- ds (dachsous)
- sano (serrano)
- noc (no ocelli)
- Dll (Distal-less)
- pk (prickle)
- ci (cubitus interruptus)
- Inx2 (Innexin 2)
- sdk (sidekick)
- N (Notch)
- kkv (krotzkopf verkehrt)
- Inx3 (Innexin 3)
- dlp (dally-like)
- goe (gone early)
- ed (echinoid)
- shg (shotgun)
- en (engrailed)
